Organism: Homo sapiens
Source: Enrichr library Rummagene signatures
Set type: gene sets mined from supplementary tables of open-access papers
Resource: https://rummagene.com/

Labelled down (46):
- ACTB (actin beta)
- ACTR2 (actin related protein 2)
- ALG13 (ALG13 UDP-N-acetylglucosaminyltransferase subunit)
- ALS2 (alsin Rho guanine nucleotide exchange factor ALS2)
- ANAPC11 (anaphase promoting complex subunit 11)
- BUB1B (BUB1 mitotic checkpoint serine/threonine kinase B)
- BUB3 (BUB3 mitotic checkpoint protein)
- CCND3 (cyclin D3)
- CDC14B (cell division cycle 14B)
- CDC14C (cell division cycle 14C)
- CDK12 (cyclin dependent kinase 12)
- CLASP1 (cytoplasmic linker associated protein 1)
- CORO1B (coronin 1B)
- CORO1C (coronin 1C)
- DRG2 (developmentally regulated GTP binding protein 2)
- GSK3B (glycogen synthase kinase 3 beta)
- HK2 (hexokinase 2)
- HMGA2 (high mobility group AT-hook 2)
- IQGAP1 (IQ motif containing GTPase activating protein 1)
- IQGAP3 (IQ motif containing GTPase activating protein 3)
- KIF15 (kinesin family member 15)
- KIF20A (kinesin family member 20A)
- LATS2 (large tumor suppressor kinase 2)
- MAPK1 (mitogen-activated protein kinase 1)
- MOB4 (MOB family member 4, phocein)
- MYH9 (myosin heavy chain 9)
- NCAPD3 (non-SMC condensin II complex subunit D3)
- NFATC2IP (nuclear factor of activated T cells 2 interacting protein)
- NOS1 (nitric oxide synthase 1)
- NUCKS1 (nuclear casein kinase and cyclin dependent kinase substrate 1)
- OTUD4 (OTU deubiquitinase 4)
- PCP2 (Purkinje cell protein 2)
- PEF1 (penta-EF-hand domain containing 1)
- PIM1 (Pim-1 proto-oncogene, serine/threonine kinase)
- PPA2 (inorganic pyrophosphatase 2)
- PPIC (peptidylprolyl isomerase C)
- PPP1CC (protein phosphatase 1 catalytic subunit gamma)
- PTPN13 (protein tyrosine phosphatase non-receptor type 13)
- PTPN2 (protein tyrosine phosphatase non-receptor type 2)
- RASGRP2 (RAS guanyl releasing protein 2)
- RCC2 (regulator of chromosome condensation 2)
- RPS6KB1 (ribosomal protein S6 kinase B1)
- STAG1 (STAG1 cohesin complex component)
- UBE2H (ubiquitin conjugating enzyme E2 H)
- USE1 (unconventional SNARE in the ER 1)
- VRK1 (VRK serine/threonine kinase 1)

Gene set: PMC3564263-msb201265-s7.xls-Down-regulated genes-Mitosis
Study: PMC3564263
